Gene list: TG(14:1(9Z)/20:2n6/22:5(4Z,7Z,10Z,13Z,16Z))
Species: Homo sapiens
Database: Harmonizome dataset HMDB Metabolites of Enzymes
Link: http://www.hmdb.ca/metabolites/HMDB48130
Set type: metabolite
Association: protein-metabolite associations by manual literature curation
Measurement: association by literature curation

Genes (34):
- DGAT2 (diacylglycerol O-acyltransferase 2)
- LIPE (lipase E, hormone sensitive type)
- APOA5 (apolipoprotein A5)
- PNLIP (pancreatic lipase)
- PNLIPRP1 (pancreatic lipase related protein 1)
- PNLIPRP2 (pancreatic lipase related protein 2 (gene/pseudogene))
- LPL (lipoprotein lipase)
- MTTP (microsomal triglyceride transfer protein)
- LIPC (lipase C, hepatic type)
- MGLL (monoglyceride lipase)
- CETP (cholesteryl ester transfer protein)
- MOGAT2 (monoacylglycerol O-acyltransferase 2)
- P4HB (prolyl 4-hydroxylase subunit beta)
- APOA1 (apolipoprotein A1)
- CPT2 (carnitine palmitoyltransferase 2)
- PNPLA4 (patatin like domain 4, phospholipase and triacylglycerol lipase)
- APOC3 (apolipoprotein C3)
- CES1 (carboxylesterase 1)
- SLC27A1 (solute carrier family 27 member 1)
- PLB1 (phospholipase B1)
- APOA4 (apolipoprotein A4)
- CPT1B (carnitine palmitoyltransferase 1B)
- CPT1A (carnitine palmitoyltransferase 1A)
- PNPLA3 (patatin like domain 3, 1-acylglycerol-3-phosphate O-acyltransferase)
- CEL (carboxyl ester lipase)
- MOGAT1 (monoacylglycerol O-acyltransferase 1)
- CD36 (CD36 molecule (CD36 blood group))
- LIPF (lipase F, gastric type)
- APOE (apolipoprotein E)
- MOGAT3 (monoacylglycerol O-acyltransferase 3)
- DGAT1 (diacylglycerol O-acyltransferase 1)
- APOB (apolipoprotein B)
- LIPG (lipase G, endothelial type)
- LIPA (lipase A, lysosomal acid type)
